Kinase: RIPK2 (receptor interacting serine/threonine kinase 2)
Organism: Homo sapiens
Source: KEA3, prePPI library
Content: binding partners predicted by PrePPI

Interacting proteins (1107):
A2M, ABI1, ABL1, ABL2, ACD, ACIN1, ACP5, ACSL4, ACTG1, ACVR1, ACVR1B, ACVR2A, ACVRL1, ADA, ADAM10, ADAM17, ADAM9, ADIPOQ, ADK, ADM, ADORA2A, ADORA2B, ADRB2, AFAP1L2, AGER,
AGGF1, AGO2, AGPAT1, AGPAT2, AIDA, AKIRIN2, AKT1, AKT2, AKT3, AKTIP, AMFR, AMH, ANAPC1, ANAPC10, ANAPC4, ANAPC5, ANXA3, AP3B1, APC, APOL3, APP, AR, ARAF, ARHGEF2, ARHGEF6,
ARNT, ARRB1, ARRB2, ASAP1, ASB1, ATF3, ATF6, ATG10, ATG5, ATM, ATP2C1, ATP7A, ATR, AURKA, AURKC, AXIN1, AZI2, B2M, BAD, BAG3, BAG4, BAG5, BARD1, BCAR1, BCL10,
BCL11A, BCL2, BCL2L1, BCL3, BCL6, BECN1, BIRC2, BIRC3, BIRC7, BLK, BLM, BLNK, BLOC1S6, BMI1, BMP4, BMPER, BMPR1A, BMPR1B, BMPR2, BMX, BPI, BRAF, BRCA1, BRD4, BTK,
BTLA, BTRC, BUB1B, C1QB, C2, C3, C3AR1, C5, C5AR1, CACNB3, CADM1, CALCOCO2, CAMK1, CAMK2A, CAMK2B, CAMK2D, CAMK2G, CAMKK1, CAMKK2, CAMP, CAND1, CANT1, CARD11, CARD16, CARD19,
CARD6, CARD8, CARD9, CASP1, CASP10, CASP12, CASP3, CASP8, CAV1, CBL, CBLB, CBLL1, CCDC47, CCL2, CCL20, CCL3, CCL3L1, CCL4, CCL4L1, CCL5, CCL7, CCL8, CCM2, CCNA2, CCNB1,
CCNB2, CCNC, CCND1, CCND2, CCND3, CCNE1, CCNF, CCNG1, CCNT1, CCNY, CCR1, CD14, CD19, CD1D, CD2, CD226, CD24, CD247, CD27, CD274, CD276, CD28, CD38, CD3E, CD4,
CD40, CD40LG, CD44, CD47, CD48, CD5, CD55, CD74, CD79A, CD80, CD83, CD86, CD8A, CDC16, CDC20, CDC27, CDC37, CDC42, CDC7, CDK1, CDK13, CDK17, CDK2, CDK4, CDK5,
CDK5R1, CDK6, CDK7, CDK8, CDK9, CDKL2, CDKN1A, CDKN2A, CDKN2B, CDKN2D, CEBPA, CEBPB, CEBPG, CEP43, CFL1, CFLAR, CFP, CFTR, CHD7, CHEK1, CHRFAM7A, CHRNA7, CHUK, CIDEA, CILK1,
CITED1, CLCF1, CLEC4A, CLEC7A, CLK3, CLK4, CLPTM1, CNKSR3, CREB1, CRK, CRKL, CRTAM, CRYAB, CSF2RB, CSK, CSNK1A1, CSNK1D, CSNK1E, CSNK1G1, CSNK1G2, CSNK1G3, CSNK2A1, CSNK2A2, CSNK2A3, CSNK2B,
CTLA4, CTNNB1, CTSG, CUL1, CX3CL1, CXCL10, CXCL11, CXCL16, CXCL8, CXCL9, CXXC5, CYLD, DAPK1, DAPK2, DAPK3, DAXX, DBNL, DCC, DCLK1, DDIT3, DDR1, DDR2, DEDD, DENND2B, DERL1,
DERL2, DGCR8, DICER1, DNAJA3, DOCK2, DPP4, DTX3L, DUSP10, DUSP3, DUSP4, DUSP6, DYRK1A, DYRK3, EBI3, ECT2, EDA, EDA2R, EDN1, EEF1D, EEF1E1, EFNB1, EGFR, EGR1, EIF2AK1, EIF2AK2,
EIF2AK3, EIF2AK4, ELANE, ELAVL1, ELF1, ELF4, ENO1, EOMES, EP300, EPB41, EPB41L5, EPHA2, EPHA3, EPHA4, EPHB2, EPO, ERAP1, ERBB2, ERBB3, ERBB4, ERC1, EREG, ERN1, ERO1A, ESR1,
EZR, F2R, FABP5, FADD, FAF1, FAS, FCER1A, FCER2, FEM1A, FEM1B, FEM1C, FER, FES, FGF10, FGF19, FGF2, FGF21, FGF4, FGFR1, FGFR2, FGFR3, FGFR4, FGR, FKBP1A, FLNA,
FLT1, FLT3, FN1, FOS, FOSL1, FOXM1, FOXO1, FRK, FRS2, FYN, G3BP2, GAB2, GABPB1, GAPDH, GATA4, GEMIN4, GHR, GIMAP5, GIT2, GJA1, GLMN, GNA13, GOLT1B, GPAM, GPR183,
GPR55, GPS2, GRB10, GRB2, GRK2, GRK5, GRK6, GSK3B, GXYLT1, H2BC21, HADHB, HBEGF, HCK, HCLS1, HDAC1, HDAC2, HDAC3, HDAC4, HDAC7, HERPUD1, HGS, HHEX, HIF1A, HIPK1, HIPK2,
HIPK3, HIPK4, HLA-DOA, HLX, HMGB1, HMGB2, HMOX1, HNRNPA3, HPS1, HPX, HRAS, HSF1, HSH2D, HSP90AA1, HSP90AB1, HSPA1L, HSPA2, HSPA4, HSPA5, HSPA6, HSPA8, HSPD1, HTR2A, IBTK, ICAM1,
ICOSLG, IDO1, IFIH1, IFNAR1, IFNB1, IFNG, IFNK, IGBP1, IGF1, IGF1R, IKBKB, IKBKE, IKBKG, IKZF1, IL10, IL10RA, IL12A, IL12B, IL12RB2, IL13RA1, IL15, IL17F, IL18, IL18BP, IL19,
IL1A, IL1B, IL1R1, IL2, IL20RB, IL21, IL26, IL27, IL27RA, IL2RA, IL2RB, IL31RA, IL4, IL4R, IL6, IL6R, IL6ST, IL7, IL7R, ILK, INHA, INHBA, INPP5D, INSR, IRAK1,
IRAK2, IRAK3, IRAK4, IRF1, IRF4, IRF8, IRS2, ITCH, ITGA2, ITGA4, ITGAL, ITGAM, ITGB1, ITK, ITPKB, ITSN1, JAK1, JAK2, JAK3, JMJD6, JMY, JUN, JUNB, KALRN, KAT5,
KCNJ8, KCTD12, KDM1A, KDM3A, KDR, KIT, KITLG, KLF10, KLF2, KLF6, KLHL6, KLRK1, KRAS, KSR2, LAG3, LAMB1, LAT2, LATS1, LATS2, LAX1, LBP, LCK, LCP1, LCP2, LGALS1,
LGALS9, LIF, LIG4, LILRB1, LIMK1, LIMK2, LIN28A, LIN28B, LITAF, LMTK1, LRRK1, LRRK2, LTBR, LTC4S, LY96, LYN, MAK, MALT1, MAP2K1, MAP2K2, MAP2K3, MAP2K4, MAP2K5, MAP2K7, MAP3K1,
MAP3K10, MAP3K11, MAP3K12, MAP3K13, MAP3K14, MAP3K2, MAP3K20, MAP3K21, MAP3K3, MAP3K4, MAP3K5, MAP3K6, MAP3K7, MAP3K8, MAP3K9, MAP4K1, MAP4K2, MAP4K3, MAP4K4, MAP4K5, MAPK1, MAPK10, MAPK14, MAPK15, MAPK3,
MAPK6, MAPK7, MAPK8, MAPK8IP1, MAPK8IP2, MAPK8IP3, MAPK9, MAPKAPK2, MAPKAPK3, MAPKAPK5, MAPRE1, MARK2, MARK3, MARK4, MASP2, MAST2, MASTL, MATK, MAVS, MBL2, MCL1, MDM2, MED1, MELK, MEN1,
MERTK, MET, MIB2, MICA, MICB, MID1, MIER1, MIF, MINK1, MLKL, MMP3, MOG, MOK, MOV10, MSN, MTDH, MUL1, MYC, MYD88, MYH10, MYH9, MYLK2, MYO1D, N4BP1, NAT16,
NBN, NCF1, NCF1B, NCF2, NCK1, NCK2, NCOA3, NCOR1, NCR3, NDFIP1, NDFIP2, NECTIN2, NEDD4, NEK10, NEK11, NEK3, NEK4, NEK6, NEK7, NEK9, NFAM1, NFATC2, NFE2L2, NFKB1, NFKB2,
NFKBIA, NFKBIB, NFKBID, NFKBIZ, NGFR, NIM1K, NKAP, NKX2-3, NLRP12, NLRP3, NMI, NOD1, NOD2, NOS3, NOTCH1, NOTCH2, NPM1, NR3C1, NRBP1, NRBP2, NTRK1, NTRK2, NTRK3, NUAK1, NUAK2,
NUB1, NUS1, NXF1, OS9, OSM, OSMR, OSTM1, OXSR1, P2RX7, P2RY2, PAK1, PAK2, PAK5, PANX1, PAWR, PAX1, PCMT1, PDCD1LG2, PDGFRA, PDGFRB, PELI1, PELI3, PF4, PGLYRP2, PGLYRP4,
PHB2, PHKG1, PHKG2, PI4K2A, PIM1, PIM2, PIN1, PINK1, PKDCC, PKN1, PKN2, PKN3, PKNOX1, PLA2G1B, PLA2G2A, PLA2G4A, PLCG2, PLD1, PLEK, PLEKHA1, PLK1, PLK2, PLK3, PLP2, PLS3,
PLSCR1, PMAIP1, PML, PNP, POLR3C, POLR3D, POLR3F, POLR3G, POMC, POMK, PPARG, PPM1A, PPP1R15A, PPP1R15B, PRDX1, PRDX2, PRDX3, PRKAA1, PRKACA, PRKACB, PRKAR2A, PRKCA, PRKCB, PRKCD, PRKCE,
PRKCG, PRKCH, PRKCI, PRKCQ, PRKCZ, PRKD1, PRKD2, PRKD3, PRKDC, PRKG1, PRKG2, PRKRA, PRMT2, PSEN1, PSEN2, PSKH2, PSMA1, PSMA2, PSMA3, PSMA4, PSMA5, PSMA6, PSMA7, PSMB1, PSMB2,
PSMB4, PSMB5, PSMC1, PSMC2, PSMD1, PSMD10, PSMD11, PSMD12, PSMD13, PSMD2, PSMD3, PSMD4, PSMD5, PSMD6, PSMD7, PSMD9, PSME1, PSME2, PSME3, PTEN, PTGS2, PTK2, PTK2B, PTK6, PTK7,
PTPN11, PTPN22, PTPRC, PTPRF, PVR, PXK, PYCARD, RAB27A, RAD23B, RAF1, RAG1, RARA, RASA1, RASSF1, RB1, RB1CC1, RBBP6, RBCK1, RBM3, RC3H1, RCHY1, REL, RELA, RELB, RET,
RHEBL1, RHOA, RHOC, RIGI, RIPK1, RIPK2, RIPK3, RLIM, RNASEL, RNF135, RNF139, RNF168, RNF25, RNF31, RNF4, RNF5, ROBO1, ROCK1, ROCK2, ROR1, ROR2, ROS1, RPL22, RPL38, RPS14,
RPS6, RPS6KA1, RPS6KA3, RPS6KA4, RPS6KA5, RPS6KA6, RPS6KB1, RPS6KB2, RPS6KC1, RSF1, RTN4, RYK, S100A12, S100A14, S100A4, S100A7, S100A8, S100A9, SART1, SATB1, SBNO2, SCYL2, SCYL3, SELE, SELENOS,
SEMA4C, SERPINE1, SFTPD, SGK1, SGK3, SH2B2, SH2B3, SH2D1A, SH2D3A, SH2D3C, SH3GLB1, SH3RF1, SHB, SHC1, SHH, SHMT2, SIGIRR, SIK1, SIK3, SIN3A, SIRT1, SKAP1, SLA2, SLC11A1, SLC20A1,
SLIT2, SLIT3, SLK, SMAD1, SMAD2, SMAD3, SMAD4, SMAD7, SMARCA4, SMURF1, SNCA, SNIP1, SNRK, SOCS1, SOCS2, SOCS3, SOCS5, SOD2, SON, SORBS3, SOX2, SP1, SP100, SP3, SPACA3,
SPG21, SPHK1, SPINK5, SPN, SPP1, SPRY1, SPRY2, SQSTM1, SRC, SRF, SRMS, SRPK1, SRPK2, SRRT, STAT1, STAT2, STAT3, STAT4, STAT5A, STAT5B, STAT6, STK11, STK17A, STK17B, STK24,
STK25, STK26, STK3, STK32B, STK32C, STK36, STK38, STK38L, STK4, STRADB, STUB1, SUMO1, SUMO2, SYK, SYNJ1, TAB1, TAB2, TAF9, TANK, TAOK1, TAOK2, TAOK3, TARBP2, TBK1, TBX21,
TCF3, TCF7L2, TEC, TEK, TFG, TGFB1, TGFB2, TGFBR1, TGFBR2, TGM2, THBS1, THEMIS, THY1, TICAM1, TIFA, TIPARP, TLE5, TLK2, TLR1, TLR2, TLR3, TLR4, TLR5, TLR6, TLR7,
TLR8, TLR9, TMEM9B, TNF, TNFAIP3, TNFAIP6, TNFRSF10B, TNFRSF11A, TNFRSF13C, TNFRSF14, TNFRSF1A, TNFRSF1B, TNFRSF8, TNFSF10, TNFSF11, TNFSF13, TNFSF13B, TNFSF4, TNIK, TNIP2, TNK2, TOR1A, TOR1B, TP53, TP73,
TPD52L1, TRADD, TRAF1, TRAF2, TRAF3, TRAF3IP2, TRAF4, TRAF5, TRAF6, TRAFD1, TRAT1, TRIB1, TRIB2, TRIB3, TRIM13, TRIM16, TRIM21, TRIM28, TRIM38, TSSK4, TSSK6, TTK, TUBB, TUBB2B, TUBB4A,
TUT4, TXK, UACA, UBC, UBD, UBE2D1, UBE2E1, UBE2I, UBE2N, UBE2S, UBE2V1, UBQLN1, UCN, UHMK1, UIMC1, UNC13D, UNC93B1, URI1, USP7, VAPA, VAPB, VAV1, VCAM1, VCP, VCPIP1,
VDAC1, VDR, VEGFA, VEGFB, VIM, VNN1, VRK1, VRK2, VRK3, VSIG4, VTN, WFS1, WNK2, WNT16, XIAP, XRCC4, XYLT1, YES1, YOD1, YWHAB, YWHAE, YWHAG, YWHAH, YWHAQ, YWHAZ,
ZAP70, ZC3H15, ZC3H8, ZDHHC13, ZDHHC17, ZEB1, ZEB2
